Organism: Rattus norvegicus
Source: Gene Ontology annotations
Aspect: biological process
Evidence codes: IDA direct assay; IEP expression pattern; IMP mutant phenotype; ISO sequence orthology

Genes annotated directly (9):
- Dmrta1 (DMRT-like family A1): acts upstream of or within, ISO
- Grin1 (glutamate ionotropic receptor NMDA type subunit 1): acts upstream of or within, ISO
- Grn (granulin precursor): involved in, IMP PMID:10764901
- Ncoa1 (nuclear receptor coactivator 1): involved in, IMP PMID:10861018
- Nhlh2 (nescient helix loop helix 2): acts upstream of or within, ISO
- Oxt (oxytocin/neurophysin I prepropeptide): involved in, IDA PMID:17170309; IEP PMID:18655888
- Ppp1r9b (protein phosphatase 1, regulatory subunit 9B): involved in, IEP PMID:18726914
- Pten (phosphatase and tensin homolog): involved in, ISO
- Slc6a4 (solute carrier family 6 member 4): involved in, IMP PMID:20704641

Further genes annotated to more specific terms (2):
- Ar (androgen receptor)
- Hexb (hexosaminidase subunit beta)

GO term: male mating behavior
The specific behavior of a male organism that is associated with reproduction.
Identifier: GO:0060179
Parent terms: is a mating behavior
Child terms with annotated genes: male courtship behavior (2)
